# rod spherule

Organism: Mus musculus
Source: Gene Ontology annotations
Aspect: cellular component
Evidence codes: IDA direct assay; ISO sequence orthology

A specialized neuron projection which is the site of synaptic transmission produced by retinal rod cells. Rod spherules are small round enlargements of the axon (3-5 micrometers diameter) or even extensions of the cell body.

Genes annotated directly (3):
- Mpp4 (membrane protein, palmitoylated 4 (MAGUK p55 subfamily member 4)): located in, IDA PMID:15914641
- Pclo (piccolo (presynaptic cytomatrix protein)): located in, ISO
- Reep6 (receptor accessory protein 6): located in, IDA (part of outer nuclear layer of retina) PMID:24691551

Identifier: GO:0044317
Synonyms: rod cell spherule; rod photoreceptor spherule
Parent terms: is a neuron projection
